# NFAT protein binding

Organism: Mus musculus
Source: Gene Ontology annotations
Aspect: molecular function
Evidence codes: IEA electronic annotation; IPI physical interaction; ISO sequence orthology; ISS sequence or structural similarity

Binding to NFAT (nuclear factor of activated T cells) proteins, a family of transcription factors. NFAT proteins have crucial roles in the development and function of the immune system.

Genes annotated directly (6):
- Foxp3 (forkhead box P3): enables, ISS; IEA; ISO
- Gata4 (GATA binding protein 4): enables, ISO; IEA
- Gata6 (GATA binding protein 6): enables, IEA; ISO
- Mapk14 (mitogen-activated protein kinase 14): enables, IPI with UniProtKB:O88942 PMID:15304486
- Ppara (peroxisome proliferator activated receptor alpha): enables, ISO; IEA
- Spi1 (Spi-1 proto-oncogene): enables, IPI with UniProtKB:O88942 PMID:15304486

Identifier: GO:0051525
Synonyms: NFAT binding; nuclear factor of activated T cell protein binding
Parent terms: is a RNA polymerase II-specific DNA-binding transcription factor binding
